Organism: Mus musculus
Source: miEAA, miRWalk GO mature

microRNAs (27):
- mmu-miR-301b-3p
- mmu-miR-137-3p
- mmu-miR-122-5p
- mmu-miR-125b-5p
- mmu-miR-363-3p
- mmu-miR-466h-5p
- mmu-miR-200a-3p
- mmu-miR-429-3p
- mmu-miR-16-5p
- mmu-miR-340-5p
- mmu-miR-195a-5p
- mmu-miR-200b-3p
- mmu-miR-297a-5p
- mmu-miR-15a-5p
- mmu-miR-103-3p
- mmu-miR-17-5p
- mmu-miR-324-5p
- mmu-miR-107-3p
- mmu-miR-758-3p
- mmu-miR-326-3p
- mmu-miR-153-3p
- mmu-miR-19b-3p
- mmu-miR-324-3p
- mmu-miR-141-3p
- mmu-let-7b-5p
- mmu-miR-449a-5p
- mmu-miR-200c-3p

microRNA set: GO0030857 negative regulation of epithelial cell differentiation
